Organism: Homo sapiens
Source: miEAA, GO Annotations indirect mature

microRNAs (1):
- hsa-miR-26b-5p

microRNA set: L-gulonate 3-dehydrogenase activity (GO:0050104)
